Lymphoma, Undifferentiated
Homo sapiens, DisGeNET, curated associations

UMLS: C0024306
Class: Neoplastic Process

Associated genes (21):
- BCL2 (BCL2 apoptosis regulator): score 0.30; CTD; 2 papers
- BCL6 (BCL6 transcription repressor): score 0.30; CTD; 1 papers
- BHMT (betaine--homocysteine S-methyltransferase): score 0.30; CTD; 1 papers
- CASP10 (caspase 10): score 0.30; CTD; 0 papers
- CBS (cystathionine beta-synthase): score 0.30; CTD; 1 papers
- CSF2 (colony stimulating factor 2): score 0.30; CTD; 3 papers
- CSF3 (colony stimulating factor 3): score 0.30; CTD; 1 papers
- CYP2E1 (cytochrome P450 family 2 subfamily E member 1): score 0.30; CTD; 1 papers
- EPHX1 (epoxide hydrolase 1): score 0.30; CTD; 1 papers
- FPGS (folylpolyglutamate synthase): score 0.30; CTD; 1 papers
- HLA-DRB1 (major histocompatibility complex, class II, DR beta 1): score 0.30; CTD; 1 papers
- IFNA2 (interferon alpha 2): score 0.30; CTD; 1 papers
- MTHFR (methylenetetrahydrofolate reductase): score 0.30; CTD; 1 papers
- PRF1 (perforin 1): score 0.30; CTD; 0 papers
- SHMT1 (serine hydroxymethyltransferase 1): score 0.30; CTD; 1 papers
- TFRC (transferrin receptor): score 0.30; CTD; 1 papers
- TYMS (thymidylate synthetase): score 0.30; CTD; 1 papers
- RAD54L (RAD54 like): score 0.30; CTD; 0 papers
- BCL10 (BCL10 immune signaling adaptor): score 0.30; CTD; 0 papers
- CHEK2 (checkpoint kinase 2): score 0.30; CTD; 1 papers
- RAD54B (RAD54 homolog B): score 0.30; CTD; 0 papers
